# mitochondrial electron transport, ubiquinol to cytochrome c

Organism: Dictyostelium discoideum
Source: Gene Ontology annotations
Aspect: biological process
Evidence codes: IBA biological aspect of ancestor; IEA electronic annotation; ISS sequence or structural similarity

The transfer of electrons from ubiquinol to cytochrome c that occurs during oxidative phosphorylation, mediated by the multisubunit enzyme known as complex III.

Genes annotated directly (4):
- cyc1 (cytochrome c1): involved in, IBA
- cytB: involved in, IBA
- cytC (cytochrome c): acts upstream of or within, ISS | involved in, IBA
- ucr (Rieske iron-sulfur protein): acts upstream of or within, ISS | involved in, IBA

Genes annotated directly: involved in, IEA; IBA (4):
- uqcrh (ubiquinol-cytochrome-c reductase hinge protein)
- uqcrb (cytochrome bd ubiquinol oxidase, 14 kDa subunit)
- uqcrq (cytochrome b-c1 complex subunit 8)
- DDB_G0283669 (ubiquinol-cytochrome-c reductase subunit)

Identifier: GO:0006122
Parent terms: is a aerobic electron transport chain; part of mitochondrial ATP synthesis coupled electron transport
